Organism: Homo sapiens
Source: Gene Ontology annotations
Aspect: molecular function
Evidence codes: IBA biological aspect of ancestor; IDA direct assay; IMP mutant phenotype

Genes annotated directly (4):
- DDX1: enables, IDA PMID:18710941
- G3BP1 (G3BP stress granule assembly factor 1): enables, IDA PMID:9889278; IBA
- RAD54L2 (RAD54 like 2): enables, IDA PMID:39028815
- SETX (senataxin): enables, IMP PMID:36864660

Further genes annotated to more specific terms (3):
DHX9, PIF1, UPF1

GO term: DNA/RNA helicase activity
Unwinding of a DNA/RNA duplex, i.e. a double helix in which a strand of DNA pairs with a complementary strand of RNA, driven by ATP hydrolysis.
Identifier: GO:0033677
Synonyms: ATP-dependent DNA/RNA helicase activity
Parent terms: is a helicase activity; is a ATP-dependent activity, acting on DNA; is a ATP-dependent activity, acting on RNA; is a catalytic activity, acting on RNA
Child terms with annotated genes: 5'-3' DNA/RNA helicase activity (3); 3'-5' DNA/RNA helicase activity (1)
